Organism: Homo sapiens
Source: Enrichr library Rummagene signatures
Set type: gene sets mined from supplementary tables of open-access papers
Resource: https://rummagene.com/

Labelled up (35):
- ACAD9 (acyl-CoA dehydrogenase family member 9)
- AKAP9 (A-kinase anchoring protein 9)
- BRD4 (bromodomain containing 4)
- BRF1 (BRF1 general transcription factor IIIB subunit)
- COMT (catechol-O-methyltransferase)
- CRTC3 (CREB regulated transcription coactivator 3)
- CYB5B (cytochrome b5 type B)
- DPY19L1 (dpy-19 like C-mannosyltransferase 1)
- EMC1 (ER membrane protein complex subunit 1)
- GCC2 (GRIP and coiled-coil domain containing 2)
- GDF15 (growth differentiation factor 15)
- HMBS (hydroxymethylbilane synthase)
- HYOU1 (hypoxia up-regulated 1)
- IL17C (interleukin 17C)
- INTS4 (integrator complex subunit 4)
- JAKMIP1 (janus kinase and microtubule interacting protein 1)
- LRRC25 (leucine rich repeat containing 25)
- MDN1 (midasin AAA ATPase 1)
- NUP210 (nucleoporin 210)
- NUP98 (nucleoporin 98 and 96 precursor)
- PABPC4 (poly(A) binding protein cytoplasmic 4)
- PCNT (pericentrin)
- PGPEP1 (pyroglutamyl-peptidase I)
- POLA2 (DNA polymerase alpha 2, accessory subunit)
- POLR2I (RNA polymerase II subunit I)
- RAP1GDS1 (Rap1 GTPase-GDP dissociation stimulator 1)
- SFTPD (surfactant protein D)
- SLC25A21 (solute carrier family 25 member 21)
- SRP72 (signal recognition particle 72)
- TPSAB1 (tryptase alpha/beta 1)
- TPSB2 (tryptase beta 2)
- TXNRD2 (thioredoxin reductase 2)
- UBAP2L (ubiquitin associated protein 2 like)
- VPS11 (VPS11 core subunit of CORVET and HOPS complexes)
- ZC3H18 (zinc finger CCCH-type containing 18)

Gene set: PMC7584866-12041 2020 1233 MOESM2 ESM.xlsx-82 Blood Up eQTL Fst 05-Unnamed 3
Study: PMC7584866
